Organism: Homo sapiens
Source: miEAA, NPInter mature

microRNAs (24):
hsa-miR-1908-5p, hsa-miR-2052, hsa-miR-27a-3p, hsa-miR-28-3p, hsa-miR-30a-3p, hsa-miR-30b-3p, hsa-miR-30c-1-3p, hsa-miR-30d-3p, hsa-miR-30e-3p, hsa-miR-3119, hsa-miR-3121-3p, hsa-miR-3140-3p, hsa-miR-3158-3p, hsa-miR-375-3p, hsa-miR-411-3p, hsa-miR-450a-5p, hsa-miR-497-3p, hsa-miR-545-3p, hsa-miR-579-3p, hsa-miR-590-3p, hsa-miR-663a, hsa-miR-664a-3p, hsa-miR-7153-5p, hsa-miR-744-3p

microRNA set: METTL5
